# ditrans,polycis-polyprenyl diphosphate synthase [(2E,6E)-farnesyl diphosphate specific] activity

Organism: Danio rerio
Source: Gene Ontology annotations
Aspect: molecular function
Evidence codes: IBA biological aspect of ancestor; IEA electronic annotation; ISS sequence or structural similarity

Catalysis of the reaction: (2E,6E)-farnesyl diphosphate + n isopentenyl diphosphate = a di-trans,poly-cis-polyprenyl diphosphate + n diphosphate.

Genes annotated directly (1):
- nus1 (NUS1 dehydrodolichyl diphosphate synthase subunit): contributes to, IBA | enables, IEA; ISS

Identifier: GO:0045547
Synonyms: dehydrodolichyl diphosphate synthase activity
Parent terms: is a prenyl diphosphate synthase activity
